Organism: Canis lupus familiaris
Source: Gene Ontology annotations
Aspect: molecular function
Evidence codes: IEA electronic annotation

Genes annotated directly (1):
- IRS2 (insulin receptor substrate 2): enables, IEA

GO term: phosphatidylinositol 3-kinase activator activity
Binds to and increases the activity of a phosphatidylinositol 3-kinase (PI3K).
Identifier: GO:0141038
Parent terms: is a phosphatidylinositol 3-kinase regulator activity
